Organism: Homo sapiens
Source: miEAA, miRPathDB GO Cellular component mature

microRNAs (6):
hsa-miR-100-5p hsa-miR-133a-3p hsa-miR-30c-5p hsa-miR-378a-3p hsa-miR-4687-3p hsa-miR-518f-3p

microRNA set: azurophil granule membrane
